# increased heart ventricle muscle contractility

Organism: Rattus norvegicus
Source: Rat Genome Database, Mammalian Phenotype annotations

greater than the normal ability of the heart ventricle muscle to shorten or to develop increased tension, often measured by ventricular ejection fraction volume

Genes whose perturbation gives this phenotype (1):
- Nr2f2 (nuclear receptor subfamily 2, group F, member 2): PMID:25687237

Identifier: MP:0005600
Synonyms: increased ventricle muscle contractility
Parent terms: is a increased cardiac muscle contractility
